# Sakoda complex

Organism: Homo sapiens
Source: Enrichr library Rare Diseases GeneRIF ARCHS4 Predictions
Set type: genes associated with a disease
Resource: https://www.ncbi.nlm.nih.gov/gene/about-generif

Genes (200):
RIPOR2, RGS14, CSF2RB, CORO1A, NFKB2, WIPF1, APOBEC3A, CCM2, FCMR, CARMIL2, IL4R, NAGK, TLR9, HLA-B, TBC1D10C, GPSM3, VSIR, MX2, RAPGEF1, CDC42SE1, FGD3, AKNA, TMC6, HLA-C, PSTPIP1,
DBNL, TSC22D4, ARHGAP4, HLA-E, PTPRC, OAS1, SASH3, CARD11, ADGRE5, SIPA1, PPP1R9B, ITPKB, TAP1, WAS, LIMD2, IKZF1, PREX1, DNAJB2, TLR8, MX1, RNF166, SELPLG, XPO6, YPEL3, PPP1R18,
DENND1C, GNAI2, ARHGAP30, PTK2B, FBRS, GBP2, TYK2, SP100, DEF6, ARHGAP45, CASP4, PARP10, SHFL, DOK3, CORO7, TNFRSF1B, SMAP2, CD53, WBP2, CYTH1, HCK, IQSEC1, KCNAB2, CAMTA2, CD37,
TLE5, EFHD2, IL16, SBNO2, MAP4K1, PLEKHO1, SUN2, RUNX3, DENND4B, RALGDS, FPR1, GRK2, NCF2, GMIP, TREML2, PTPN6, ICAM3, FGR, DOCK2, OGFR, DPEP2, CYTH4, BCL6, PPM1M, RASSF2,
RASAL3, MYO1F, OAS2, DGKZ, TRIM22, TFEB, PIK3CD, CYFIP2, IRF1, NFAM1, PPP1R16B, TAGAP, LITAF, BTN3A3, MYO9B, GLT1D1, ARHGAP9, CD48, RHOG, RASGRP2, CXCR1, PRKCB, LILRA6, NCF1C, SELL,
DOCK8, LRCH4, ABTB1, PLCB2, THEMIS2, GAS7, IRF9, CYBC1, UBALD2, TGFB1, RASSF5, KLF13, MAPK8IP3, NLRP1, SIRPA, HLA-A, LYN, SP140, MYO1G, SPI1, CSK, ARHGAP25, FNBP1, NCF1B, ARAP1,
RELB, CCDC88B, IRF7, RIN3, SHKBP1, NAPA, NCF4, MLLT6, STAT6, ABCA7, HCLS1, APBB1IP, NBEAL2, NOD2, CLASRP, ARHGAP27, TRANK1, ARRB2, NADK, LCP2, EVI2B, ISG20, SPOCK2, TNK2, USF2,
CCDC69, ALOX5, PACS1, LSP1, BTN3A1, PARP14, FMNL1, TRAPPC14, JAK3, RAC2, TNFRSF14, MOB3A, ARHGEF1, EVL, LAPTM5, LCP1, FAM53B, NCF1, ADAM8, LGALS9, ITGAX, TCIRG1, ZDHHC18, NLRC5, LILRB3
